# Pancreas_Fukushima04_33genes

Organism: Homo sapiens
Source: GeneSigDB
Tissue: Pancreas
Study organism: Human
Platform: affy_U133A
Source paper: PMID 15489895, Table41

Table 4. Selected overexpressed genes in neoplastic epithelium of the MCNs a Mann–Whitney test

Genes (21):
- AL928654.7
- AXL (AXL receptor tyrosine kinase)
- CTSE (cathepsin E)
- GCNT1 (glucosaminyl (N-acetyl) transferase 1)
- GPRC5A (G protein-coupled receptor class C group 5 member A)
- HPGD (15-hydroxyprostaglandin dehydrogenase)
- MCF2 (MCF.2 cell line derived transforming sequence)
- MEOX2 (mesenchyme homeobox 2)
- NDC80 (NDC80 kinetochore complex component)
- NDUFA13 (NADH:ubiquinone oxidoreductase subunit A13)
- PCNT (pericentrin)
- PCSK6 (proprotein convertase subtilisin/kexin type 6)
- PGC (progastricsin)
- PSCA (prostate stem cell antigen)
- S100P (S100 calcium binding protein P)
- SMAD7 (SMAD family member 7)
- SNX6 (sorting nexin 6)
- TCF21 (transcription factor 21)
- TCF4 (transcription factor 4)
- THBS2 (thrombospondin 2)
- TMSB10 (thymosin beta 10)
